Organism: Homo sapiens
Source: Enrichr library BioPlex 2017
Set type: proteins that physically interact with the named protein or belong to its complex
Resource: http://bioplex.hms.harvard.edu/

Genes (11):
BLOC1S2, BLOC1S3, BLOC1S1, SNAPIN, DTNBP1, BLOC1S5, SRCIN1, PKD2, BLOC1S6, BORCS5, ATG4A

Set: BCAS4
